Organism: Homo sapiens
Source: Harmonizome dataset TargetScan Predicted Nonconserved microRNA Targets
Set type: microRNA
Association: target gene-microRNA associations predicted using nonconserved miRNA seed sequences
Measurement: association by computational motif search

Genes (445):
GSTM4, SPDYA, XKR8, FBXL22, GNG7, SEPTIN4, HSD3B7, SLC26A9, NAALAD2, ZNF100, ZNF442, TXNDC8, SP100, AQP11, CSF3, CSKMT, ARMCX5, CYP11B1, ANLN, UQCRQ, NPEPPS, SIAE, ZNF282, ITM2B, ZNF529,
HNF4A, CIBAR1, ENO1, ANXA13, IRAG1, KCNT1, UGP2, CNKSR3, LOC100130451, MNAT1, TTC5, POU2AF2, ACSBG2, ESPL1, NIT2, KRTAP24-1, BABAM2, TTBK2, COQ10A, ZNF563, NPFFR2, TEX13B, PDK4, GRPR, GORAB,
RABIF, RIGI, JADE1, GJB2, C9orf40, GSTM2, GSTM1, CXCL13, IFT56, RINL, TAP2, SHISA6, CTPS2, PRSS12, FXYD3, ZNF761, RRP7A, CLIC5, DHX34, CDC14A, SLC14A2, PGAP3, RADX, VWA8, TMEM150C,
TDRKH, F8, DCN, CCR5, ADH5, ZNF610, OR9Q1, PKDCC, LTF, TRPC5, NKAIN3, USP31, TBX19, SLCO2A1, LAMP1, SYTL2, STBD1, ZNF136, RNF214, TTC31, BTBD18, ZNF343, CFAP300, PLCB3, UNKL,
SENP7, AVIL, NWD1, RPTN, CCDC167, TRIM37, DNAAF5, STOML1, PCARE, SRXN1, CHP1, CALHM1, TDG, DPEP3, PTPN11, DDC, DOK3, ZNF45, PTGFR, XRCC5, TSNAX, SLC46A3, TSPAN33, UBE3C, EPB41L4A,
FCRL1, USP22, SAA2, CRACDL, NAA80, ANK2, NUDT6, HHLA1, MKS1, PPM1F, MLX, NKTR, GPATCH4, MEX3D, ENTREP1, PHF21A, ADH1B, THY1, ADAMTSL4, SCARA3, ERBIN, C1orf115, CRELD1, EPS8, SOX30,
JPT1, HLA-DRB4, CDAN1, KCNH8, NOP14, ASB14, ADPGK, ZNF317, ARPIN-AP3S2, AP3S2, DOCK2, CR2, C22orf46P, MRPS11, AUTS2, KRTAP5-2, KRTAP5-11, SUMO1, FHDC1, DDX54, SCN4A, GTSE1, ZNF784, BPHL, C6orf120,
SCN1B, UBA5, FBRS, H2BC21, PHTF2, TMEM154, SMDT1, WDR89, MUC20, TSSK1B, SERTM1, ZFP30, ELMOD1, CHMP4C, KLF11, CNTF, FYCO1, TMEM229B, AGT, CNTNAP1, GADD45B, MAT1A, SLC4A7, THEMIS2, DPY19L1,
ZNF681, GYG2, SLC41A3, CAB39, PUS10, EFHC1, CD274, FRMPD4, TXNL4B, SFXN5, PACRGL, NAV3, MFAP3, RAX, ACAP3, AXL, UBR7, SIM1, SEPHS2, UBE2C, CLDN18, SFTPB, AIFM2, COX10, POM121C,
IFT20, CCDC127, MRPL30, CYLD, ATG5, OSBPL3, CCT4, REEP2, MKNK1, UQCR11, ICAM1, PRSS55, POM121, LDAF1, PPP1R14C, GCNT1, CHST6, AK2, ICA1, PTER, RTL4, KLHDC9, ACRV1, TLX1, KLHL30,
SDHC, NCR3LG1, TULP3, ALOX15B, PRPF8, ZC3H3, SLC26A5, GPR55, SCG3, MRPS27, MYO7A, CDC42, PAIP2B, WNT2, WNT10A, NCAPD3, RRP9, OPALIN, MAGI2, PHLDB2, ZNF559-ZNF177, RASD2, LRP2BP, RALGAPB, ISLR,
PMF1, CEACAM7, GPRIN3, NKAIN2, APOBEC3F, ARHGEF38, SLC1A2, AKR1C2, ULBP1, EHD1, NDST4, SPATA32, USP46, PTGIR, IRF4, PWWP3B, WDR35, MTPN, CISD2, HRH3, TRAK1, CNGA3, RRN3, LRRC32, RNF213,
C1orf226, TMEM63C, SNX12, REPS1, MAN1B1, TLDC2, LCP1, LXN, KRTAP4-1, RNF43, VEZF1, DYRK2, ZFP37, OGFOD1, LUC7L3, SEMA5A, HAUS6, ACTC1, WARS2, CYRIA, COL6A3, SNX22, FCER2, RPP30, ZSCAN25,
RCOR3, KRTAP4-12, E2F2, SSTR2, CENPP, RUNX3, CCDC169, ALPL, SUPT7L, GLUD1, NIPAL2, PRRC2B, TBC1D24, ALG1, ARHGEF35, CRCP, TTC39A, PRUNE2, TIMP2, UTP15, DSG2, CDKN1A, CRIPTO, FGA, CAVIN4,
PDE4C, SYTL3, GEN1, ZNF398, VPS26A, RAB4A, TEX15, IDE, GNPDA1, SEC24C, CHUK, HBQ1, ACTR8, KIF1B, SLC66A1, HMOX2, INSR, CCDC141, WNT2B, CHRM1, EFEMP2, PDILT, MITF, WFS1, PAICS,
RPS6KA2, RAPGEF3, TCP10L2, TRIM7, KGD4, WDR93, RGS5, GAK, COL5A3, XAF1, HCP5, SLC36A3, ATP2A2, LYST, FADS1, PDSS2, RXRG, GLUD2, XPNPEP3, IL1RAP, GPR146, FOXF2, SEL1L3, DOCK5, CLIP3,
IMMP2L, MAPDA, PSAPL1, LOC554223, POGLUT1, LANCL2, GRK5, LEPROT, CAMK2D, ARSD, C1GALT1C1, CARD14, ZNHIT1, CXADR, MED20, KBTBD2, EPB41L2, FUT8, CA14, USP28, ZBTB26, DCAF8, ZNF623, ETNK1, DPH6,
ZNF770, FGFBP3, CLCN3, MGAT5B, KLHL24, SKA2, EDNRB, PGPEP1, ZKSCAN1, SLC27A1, NPY1R, GPN3, ZNF676, TXNDC5, LIG4, GTF2H3, GNRHR, GASK1B, ODF2L, ATP10B

Gene list: hsa-miR-3188
Link: http://www.targetscan.org/cgi-bin/targetscan/vert_70/targetscan.cgi?mirg=hsa-miR-3188
